Organism: Mus musculus (genes given as human orthologs)
Source: Harmonizome dataset JASPAR Predicted Mouse Transcription Factor Targets 2025
Set type: transcription factor
Association: target gene-transcription factor associations predicted using known transcription factor binding site motifs
Measurement: association by computational motif search

Genes (2001):
SPIN2B, PRAMEF7, DEFA6, SYCP3, VN1R5, PRL, FBXW12, ZNF34, ALYREF, OR5P2, IFNA7, OR4C15, CLDN34, SSX4B, FAM9B, TRIM5, AKAP17A, OR14C36, OR7E24, OR8K3, EIF1AY, ARHGAP32, GZMB, ZNF429, KLK1,
OR5B3, CSTA, MRGPRX1, FANCI, OR2AG2, KRTAP4-5, OR4A16, H2AL3, SERPINA3, BCL2A1, KLRC1, OR4B1, OR2A14, CYP3A5, TAS2R14, OR8G5, KLRB1, S100A9, OR4X2, NLRP4, LOC107987479, SPOP, KRTAP4-3, SULT2A1, RDH16,
SLCO1A2, SLC22A9, CES2, PRSS2, OAS1, TAS2R10, RBMY1D, MSANTD5, OR10A3, KRTAP10-11, RNASE3, PCDHB5, CD209, CELA3A, BPIFB2, PZP, ZNF845, MNDA, CLEC2D, VN1R4, TCP10L, ADAM20, ACOT1, AADACL4, CD200R1,
ZNF780A, POTEA, OR7A17, HSD3B1, ZNF233, MAGEA10, LILRB5, OR5AN1, BPIFB3, DYNLT2, SERPINB9, GAL3ST3, ANG, KNG1, SPINK9, MICA, APOL3, DNAH7, CWC22, OR7G1, NT5DC3, GSDMC, CD1D, OR14A2, OR5D3,
LPA, KRTAP4-12, SLIT3, SLC30A6, TMEM175, GAK, SERPINA1, CYP2A7, CDC5L, SLC38A1, UGT1A7, CYP4F8, MMP1, H2AP, IQCF1, SPAM1, OR6B3, OR8H3, TRIM43B, VWA5A, OR2A1, CHORDC1, H2BC13, OR5AL1, SIRPB1,
TAAR8, OR4F17, CLEC4C, OR4C45, ORM2, OR10G9, EIF4A3, FAM3B, TAS2R13, GSTM1, MS4A14, TINAGL1, ERMARD, OR10AD1, CLCN4, AOC1, DYNLT1, NMNAT2, NOL6, LPIN3, SGK3, PANK3, OR51E2, ABCB8, LITAFD,
OR7G2, OBP2B, OR5AC2, CLEC4M, H1-8, SCG2, OR2AK2, OR2T5, MYH15, TMT1A, OR2AJ1, OR5K4, OR9I1, BPIFA2, RNF113A, OR4C6, GHRHR, SOAT2, NLRP1, DNAI3, SLCO6A1, RBM15, KRTAP13-3, SYNGAP1, TPR,
SERPINB6, GDNF, SLFN11, TUBB, PPP1R2B, MOK, TIRAP, CD300LF, APOC4, TRMU, CYP4F12, MRM2, IFIT1B, LGALS3, SPATA31H1, DUSP28, S100A14, SH2D1B, SLFN12L, CDK14, RNF19A, DMD, GPNMB, HAMP, OR8D1,
OR7D4, CCDC154, CCDC160, NCAPG2, TGFBR2, SREK1IP1, ST20-MTHFS, NIPAL1, PLPPR2, VILL, GRIP2, AKR1B10, SPAG9, THOC2, GKN1, USP50, SELENOW, GPR87, OR8I2, NUP98, PGAP2, LNP1, DKKL1, ANO7, SMIM40,
CADM3, SLC28A2, COPS3, AK1, XYLT1, TLCD4, CXCL10, DNMT3L, HILPDA, PLSCR3, DIDO1, OR6K6, CCL27, TOM1L1, OR56A3, DCTD, SLC39A10, ENDOU, OR51C1, OR5W2, GNE, TTC1, SLC22A13, CES1, H2AC4,
CTNND2, SPATA4, OR8D2, DEFB4B, OR10AG1, ERVFRD-1, MPEG1, SRARP, IL17F, HAVCR1, ASIC5, GPR3, SATL1, CXCL3, INTU, CSRNP3, OR52E5, SYSRN, ZNF892, OR8K1, HMOX2, SPRYD7, PLIN4, MROH9, ZNF212,
ADAM12, HCFC1R1, PLET1, MOCOS, MTX3, MCOLN3, OR51F1, CELF6, OR2H1, DNMT3B, LRRIQ4, ZSCAN21, CD93, BPIFC, OR52N2, AZIN2, TXLNB, TMEM156, PRIMA1, HRK, KLC3, OR4D10, PLSCR1, SP8, OVGP1,
ASTL, SLC68A1, TOR4A, CLEC10A, SLC25A17, RPS20, ZNF561, DDX56, UXT, TMEM177, RPL22, RAET1E, MCUB, TCL1B, CD300LB, LY6G6F, BHMT2, DMGDH, IDI2, ACAA1, DHRS7C, GADL1, TRHR, SCD, ERICH4,
SUCO, MPP3, SMOX, CYB5R2, ALPK1, GZMM, DUS3L, TAGAP, FMO1, GGT6, POLR3D, ABCB9, CYTH1, CCL21, SLC60A2, FZR1, UNC93A, RTN4, TEX19, METAP1, EIF2AK4, EMP3, PLA2G2E, MS4A12, BPIFA1,
GSTM3, OR5AU1, OR11H4, CHAC1, DSC3, OR10H2, TNNI3, IFI35, PRNP, GBP2, NPY1R, KIAA0408, KHDC1L, IST1, OR5AP2, MYOZ2, REG1B, OLFM3, ANXA10, PPBP, PAXX, MAGEB18, KIAA0319, MUC13, SACK1H,
NARS1, NDUFA2, RDH5, KLRG1, CKS1B, ASCL3, TPBG, STARD10, RORA, IL36B, PRPS1L1, PSMC6, OR5H15, OAS3, GSTP1, UCMA, WDR49, SHANK2, PNPT1, CAPN8, EHD2, TOR1AIP2, TMEM33, SEC14L3, TAFA2,
SGSM3, ARSJ, C3, OR1A2, HSBP1L1, PCMTD2, TM4SF19, ABHD16B, COMMD4, HGH1, SELE, BOC, AFG2B, TTC39C, TRIM28, LOXL4, CPXM1, DCHS1, PPY, BCL10, GALNT18, OR52I1, ALOX5, SLC45A1, KLHL5,
FAM3D, ZNF239, TRAF7, DDIT3, PATE1, ZNF385C, SLC12A5, CFAP90, PNMA6F, MTLN, LCTL, FAM120A, PKD1, EPHX1, LY6L, RGS20, OSTN, SERPINB12, NUCKS1, DYNLT4, KLK10, BMPR1B, GAS7, TMEFF2, ZNF724,
OR52E6, MMP12, SMIM44, TRIM38, SLC13A2, NXF2, MS4A6A, UBE2V2, HLA-DQB2, SHOC1, TMEM154, HAVCR2, SLC48A1, BTK, DAPK3, NDFIP1, CLEC12A, RPF2, PRDX4, PSMC3IP, BDKRB1, FCRL1, APOBR, SRXN1, FBXO34,
ADGRF4, PLPP6, HOOK3, A2M, SMLR1, CTAG1B, OR4E1, ZNF672, MTMR14, RNLS, CCL28, IL6, DPEP2, AGMO, CFHR1, CEP85, AGXT2, KITLG, IFIT3, TMPO, DEFB105B, TMEM116, NANOS2, LZTR1, CTC1,
SNRK, PTER, PCDHGA3, SHCBP1L, WDTC1, LACTB2, YIPF7, DAB2, KCTD16, TRIM32, CELA2A, PPP4R3C, PCDHB4, CLCA4, SPINT4, OR3A1, USP32, PKMYT1, MICALL1, CYTH4, RNASEH1, SCNN1B, MBTPS1, FDCSP, OR6S1,
TEPSIN, NDUFAF8, MORC1, EGFL7, ZNF721, ASPRV1, IL36G, NAV2, LRRC26, CDK15, KLK12, ZPBP2, SMIM47, UTS2B, SSTR2, ADAM29, NAT8, RAB33B, NNT, OR5D18, EREG, OR4C16, OR5M9, UTP11, KISS1,
CIDEC, CNOT6L, CWF19L2, DRC11L, OCIAD2, HPGD, OR8U3, RBP1, PRKX, OR5M11, BPNT1, PPP2R2B, PCDHA9, THOC6, PLA2G5, TRPM2, FCGR2C, ANGEL1, POPDC3, CRYBA2, AAR2, OR2D2, OR9K2, SCML4, SECTM1,
ITIH1, CAPRIN2, CTPS2, IQCK, CD164L2, PCDHB16, ERMAP, SNCG, TANK, HACL2, ATF4, DHRS2, NHLH2, PRPF4, CDC26, EPB42, DAPP1, LIPM, TPPP2, SFTPA2, TMEM204, OR10K1, LELP1, UBXN8, HAL,
CAPNS2, NFKBIE, MSLN, ANTKMT, SMIM30, CD244, PLP2, SCAF1, CCL2, SHISA2, GBP4, KAT5, SPTBN4, LMBR1, GPR161, PLEKHB1, SERTAD2, L1CAM, OR6C75, SCIMP, DDR2, MMRN2, EZH1, MTCH1, AKTIP,
CORIN, UNC45B, XPNPEP2, G6PC2, LRRC27, STK32C, IL13, GIMAP4, SEPHS2, GUCY2F, NDUFB9, PLCXD2, TATDN1, PLEKHG5, AGBL2, KY, OR4D2, SEMA4C, SAFB, SAFB2, HLA-DMB, APLNR, GREB1, OR10G3, PIK3IP1,
TAF15, WDR82, EIF2S1, CYP4F2, DCUN1D4, MTHFR, CSNK1A1, IQSEC2, MOCS1, PSORS1C2, EIF1, CDH15, FKBP15, SLC31A1, PPIP5K1, AGBL3, CABIN1, MIPEP, GPR153, BLVRB, PRKCSH, MYC, TMEM121, RAB17, TTC36,
FXYD2, NUTF2, OXCT2, RRAD, ZNF583, CUL4B, IL2, ODAD3, TMEM52B, MMP25, MUC3B, TCP11X1, MUC20, URAD, SLC1A7, MORN3, POC1A, NLRP2, ALDH3B2, GML, ZC3H12A, DPEP1, ISOC2, NTAN1, HSD17B14,
GTSF1L, ANKRD55, ANXA3, RASSF6, TTF2, FIGNL1, PTPRQ, GPRC5D, CFAP92, PPP2R1B, CLEC1A, TNIP1, PABPC4, NKRF, TNR, TCEAL6, B3GALT4, THG1L, ENTPD4, COX7A1, EDEM2, MLXIPL, GPR19, DUSP13A, ZNF839,
GOLGB1, DMAP1, OR11H7, HEMK1, SPEF2, POLR1A, CLCA1, WDCP, SOX7, DNAJB12, TRIQK, P4HA3, MMAB, GRPEL1, STYXL2, SEPTIN14, CNTN6, ARAF, LCN9, CLSTN1, TDRKH, GPS2, SENP2, PRDX5, OR51G1,
LYRM7, MEI1, CHST15, SCNN1G, SUMO2, PAM16, LYG2, FAAP24, ADGRA1, IRAK1, PCSK6, TBK1, SOX9, G6PC1, KRTAP13-2, GATA4, FAM111A, KLHL40, POMP, DLK2, SHLD2, LAMC2, RPGR, GFPT2, TNFSF13,
OR10A2, WBP1L, OR52L1, PTPRH, TMEM270, TNFRSF10D, FAM167A, EFR3A, CNKSR1, FLNC, HSP90AB1, PTH1R, ITGAX, OR51T1, CELA1, DIRAS1, LAPTM4A, OR2Y1, TSNAX, HSF2, PDLIM2, PLEKHG4, ETFBKMT, FERRY3, LIF,
DEGS1, VIM, CIB4, LIN37, PDE1C, MAGEL2, HGD, COQ8B, ANTXRL, ACADVL, GNPDA1, TMEM125, OSBPL2, LMO3, CDY2A, CISD1, ZFR2, PRDX1, ADH7, PAPPA2, GIMAP5, SPATA45, KRTAP5-2, IL6R, SFTPD,
XAF1, SLC17A3, PALM, NMNAT3, SNRPA1, KIAA1210, OR5M8, MSMB, ARHGAP40, MINPP1, OR5P3, F5, LPAR2, MYL6B, COPS4, KCNK18, CUBN, SNF8, TRIML1, RIC8B, TRMT2A, RANBP1, IRAG2, CMKLR2, RGSL1,
KLC1, TNFRSF12A, LONP1, SIX5, ATP6V1B1, NDUFAB1, STPG4, LENEP, OXSM, NCKAP1, EGFLAM, SLC6A20, DENR, ATG9B, SLC5A4, TESMIN, SOSTDC1, PPP1R8, LYPLAL1, RMC1, ABCB1, TRIM6-TRIM34, CTAGE9, FAM25G, EIF3J,
CBY3, SFTPB, PAX1, UGT1A3, PIP5KL1, ECI1, ACSL5, TEX13D, SMIM20, KCNAB3, GBA1, PTPN23, SLC7A1, ALG2, NOL12, PCNX4, NFILZ, TCAF2, WNT1, RUNX1, LSR, PLK4, WLS, DCT, EVC2,
DTD1, HARS1, GIMAP1, SCPPPQ1, SPAG11A, APOL6, RHOQ, SACK1G, SUB1, RNF182, COQ5, HIPK4, PSD3, UMPS, BDP1, CD320, SLC7A10, NHSL3, DENND1B, PCDH15, ENPP7, SLC35E4, NUDT11, USP29, ZNF526,
SELENOP, AP5B1, DDI2, BTBD10, LMTK2, FAF2, IFT22, LIAT1, FXYD4, VAMP3, PTCD3, KICS2, ATP5MGL, AP1G1, BLOC1S6, CNTF, DNAH2, SHROOM4, ANO1, GRAMD4, MGST3, TMEM221, NME4, ST6GALNAC6, RPL36AL,
FCRLB, TPSB2, AP3M1, SPINK13, CPSF6, EML1, EPHX3, PROCR, CASP12, PLAGL1, NOX4, ZNF385B, GALR3, CABCOCO1, CIROZ, ENTPD5, BBOF1, TDRD7, ZNF688, CPA4, SSU72, SCN4A, RERG, VAPA, SIL1,
INSL5, FBLIM1, RTN3, FAM187B, GNAO1, ADRM1, STPG3, QRSL1, TNFRSF8, KDM4A, DEF6, AGFG1, CTXND1, BBS5, TACSTD2, SLC27A2, FXYD1, COL15A1, HMGA1, CPED1, AGA-DT, KRTAP3-3, TAAR1, CSNK2A2, NME1,
NUPR1, FCGRT, SLC2A7, MORC2, ADCK1, ALG8, ANP32E, IRF5, LIFR, PLAUR, LRRC37A2, SGMS2, GTPBP2, RARG, MROH2A, EPB41, NSMCE4A, FUT7, TMEM210, DNAJC25, AURKAIP1, NANOS1, PVR, VWA1, TBC1D9B,
BBS12, PLAAT1, ERCC1, CNOT12, PDCD6, UGT1A6, AP3B2, ASH2L, CD207, GPCPD1, FKBPL, MPP4, HYAL4, ORMDL2, ZNF516, CBX1, CRISP2, OR5K3, PLEKHA5, GPX3, AKAP3, WFDC8, NPS, CDK19, ZG16B,
XIRP2, ERCC6L, MMP19, NFE2, FGB, MSTN, CRYGS, IL22RA1, NECTIN3, SPATA17, TXK, POLR1E, KLHL30, PVALB, ANKRD22, MCEMP1, ARHGEF10L, CPSF3, ACTR10, SSB, SGIP1, OR52N4, RAP1GAP2, MRPL41, SBSN,
MYH1, DES, COLEC12, TLR7, TMEM106A, ALOXE3, DOC2A, ATL3, ARRB2, ATP8B3, HPRT1, DDI1, OR6K2, LRRC51, CHST13, GET3, LCE5A, COMMD6, HYDIN, ZSWIM4, PLPP1, IL13RA2, CLCF1, LENG8, ASB17,
TMPPE, GLB1, FOXA1, ZNF771, TECPR2, KCNJ1, RCBTB2, CINP, CPNE6, DNAH12, SYPL1, CSNK1G3, KYNU, BMP10, XRCC4, TMEM167A, PCDHGC5, SLC41A3, RAG1, TEX46, IFTAP, ARHGAP22, GNPNAT1, AQR, FBXL2,
GCA, YIPF1, PBLD, TEX11, IGFBP2, PRSS53, FRMPD4, MYOM3, F3, CAPN2, OSGEPL1, FBXO43, TCF7L2, BCL2L15, SH3GL2, ZNF395, TNFAIP6, PDIA6, FGL2, CCDC17, ADAT3, REXO2, SNAPC2, NATD1, HHIPL2,
CIRBP, EHF, OR56B4, MAB21L4, RETN, PTGER1, GABRA6, CRYM, TNS2, ELMOD3, RETSAT, BPHL, NPC1, TMBIM1, TULP4, PTCH2, SH3RF1, LRIT1, FPGT-TNNI3K, CDHR5, TTC5, GRPEL2, IRF3, ERCC6, PCDHB1,
TREM1, GPR39, RASL10B, DPM3, OR10Q1, MTCL3, TBX22, F11R, NEDD1, RBSN, CUEDC2, UPP1, AGAP2, ZC3H8, GALNT1, MRPL11, CRABP2, ABCF3, TPD52, CHRNG, STK40, CSF3, RNF183, BBS7, FGGY,
UBA3, PSKH1, DHRS7, PCDHA4, TMPRSS5, EXOC1, FAM181A, SCOC, USP48, DEFB132, CSF1R, NLRP2B, LYPD3, PITRM1, SCN11A, SUMF2, DTHD1, NXPE3, RPL14, FAM186A, CIMAP1A, ZNF510, PLD3, NGDN, NEK3,
SMIM9, CP, PPP1CB, OR2L13, CEP164, ENTPD2, NPR2, NLRX1, ZBTB38, TNFSF13B, COQ3, COX4I2, TTR, ZBTB12, SLC36A4, RIN1, PRSS55, CDH9, RFXANK, ABCB5, SMG5, TMX2, TMEM79, RNF207, ITGBL1,
OR5I1, FOXR2, WDR31, NUB1, OR10P1, SERPINB5, PKM, SLC25A46, OR51L1, PDZD2, LIPK, ROM1, ITPRIPL1, EML3, ZAN, NRDC, TINF2, OR4D5, ACSM1, CD69, DPP10, PLD4, SPINK7, KCTD18, ANGPTL1,
TM4SF1, SIGLECL1, ACBD5, RIT2, PGLYRP3, SLC67A1, HRCT1, RFX3, WDR38, TBC1D10C, NOAZFP, EWSR1, FBP1, FSD2, SLC25A52, LMO2, LTBP3, OR52R1, MRPS34, DUS4L, TBC1D15, PRKAR1B, IL1A, KCNE1, HEPH,
IFNAR2, MGST2, PRPF18, IL36A, ARMC2, RPS6KL1, PLVAP, CCL4L2, PMCH, AGTPBP1, CIDEB, FUNDC2, KCNJ15, ADCY10, OR51S1, DSG2, DEPP1, IFNK, CD19, PIKFYVE, ST8SIA3, EIF1AX, USP47, TBPL1, CRYBA4,
ERI3, FSD1L, ALAS1, ANKRD33, DCLRE1B, XKR9, UPB1, SLC4A9, CSDE1, PLPPR3, GXYLT1, WTAP, APOBEC2, NASP, OR11L1, AK2, CHIA, EML2, PLIN3, UBE2Z, TRIM7, OR51B6, HS6ST2, CYBA, PDHX,
PSMA1, HPCAL4, NICN1, GLIPR1, ODAM, TAS2R46, HOOK2, TSLIG3A, FSCB, UBA2, ACSBG2, JAKMIP1, DDC, SEH1L, CD84, KAT2B, PCGF3, CREB3L3, EVI2B, CDCA7L, LRRC74A, MSRB1, SENP7, FNDC11, ARB2A,
MED9, RPL22L1, MRC2, USP7, MFSD12, PKN3, LIX1L, SMN1, TMEM39A, HEYL, GALP, MORF4L1, NUP93, GSR, ANXA1, GFRA4, GPAM, PEX26, CDCA3, RNF8, FLG, H4C15, TBX2, SYNE3, EFNA1,
KRT80, SRI, UBE2E3, PLPP7, PLA2G6, AHCY, IWS1, NUP62, MOCS2, KLHL31, HAPLN2, RAMAC, TYR, OR4C12, SAP18, SLC25A19, PTPMT1, XRCC3, ZFYVE21, PSMA7, MDN1, PRR23B, CREBL2, HINT1, HSPB3,
DSPP, SLCO2B1, WDR25, GJA1, SLC31A2, MORC4, MYO7A, TIMM10, GABARAPL2, CCR3, LIPT1, SLC35F6, ZMIZ1, HSPA13, SULT1C4, PKD1L2, URI1, CXCR1, EFCAB7, DEFB113, CPB1, MTTP, CRISP3, GCLC, CSNK2A2IP,
RPL5, NHEJ1, FCER2, YIPF6, GET1, ART4, LRRIQ1, DSG1, PTRHD1, GPM6A, MCUR1, MEPE, TF, AHI1, NT5M, FBLN7, ENTHD1, ZNF775, PI4KB, OR5T3, CFAP300, MSR1, ACOX3, SDC2, ERLIN1,
HTR5A, SLC8A1, PLEKHB2, ATP6V1D, CREB3L4, SYNC, OR51A7, OR8G3, SFSWAP, TRIM15, BCO2, NSFL1C, SMCO4, GIMAP8, PLEKHG3, LRFN3, GABRR2, ACRBP, NLRP10, BANF2, KMT5C, STRC, NLRC4, SERPINE2, KLK6,
P2RY14, LEPROT, RHOJ, TRPV2, PSMC2, CAPNS1, DNAJC2, GRB7, IL9, POLE4, CCN3, CALCOCO2, TBC1D24, SELENOS, VWCE, MYADM, MPC1L, KCTD11, PRKCG, CYYR1, HNF1A, HUS1, TRPC5, TDRP, BLTP1,
MKNK2, TAC1, NGB, NCOA4, JSRP1, ZNF260, RBM48, HOOK1, PIK3R4, XPO6, FKBP6, ARID4A, FLVCR1, C1QTNF7, PROKR2, IGHMBP2, MRPL21, KIFC1, GPRC6A, TNFSF4, PPARGC1A, GRHL3, RCAN1, NPVF, CNBP,
GGA3, LGALS12, MRPS7, PIAS1, CCDC117, NCAPH, EXOC3, EPHX2, GPM6B, SYF2, FTSJ1, WIPI2, PCOLCE2, HEXD, CYBC1, ETNK1, NR3C1, GALNS, TRAPPC2L, DNAH9, CAPN13, RPH3AL, AARS1, B3GAT2, GDPD4,
DSE, TCEANC, HEPHL1, MRPL30, RSU1, FGL1, FTMT, NHLRC1, PIGU, GLT8D2, RHOBTB1, RBM17, WBP2, CLEC7A, MCCC1, IMPG2, NOMO3, FAM174C, SPATA19, ROS1, PRSS54, TRPM1, PRDM10, AKAIN1, CLCN6,
GDI1, ISM2, BRIX1, GTF2H4, SLC22A12, CDSN, CCDC28B, UBTFL1, SUCLA2, OIP5, AGBL4, NELFE, NUSAP1, OR1F1, SIM1, SMIM33, SKIC2, PSMB6, CDH17, UBL3, STAT6, GEMIN8, RNF186, DCDC2B, PER2,
SLC5A9, PCDHA3, CDC7, OR8B8, NRP1, SPTSSB, BCL7B, PIWIL1, GPR65, UGGT1, RAB42, IRGC, HSD17B11, APOA2, GJB1, IDO2, SHQ1, CLDN10, IRF7, LSP1, NOXA1, EAF1, KBTBD4, OR4K1, ATP11C,
NDUFS3, ARHGAP15, METTL6, RAG2, SYTL1, DMTF1, FLOT2, TMPRSS6, PRSS27, UTP6, ZBTB39, TMEM235, PALLD, CCDC27, RPS6KB2, DCAF12L2, GABRP, FIGLA, MMP3, CCDC90B, OR4X1, NMS, PRKAB1, KRT6C, AARSD1,
CSPG5, BICC1, SNRPC, CALCA, EDIL3, KLHL15, MAP3K13, RHAG, TTPAL, SLC22A6, RPS15A, COG6, TMEM278, ADCY4, CER1, KLHL20, CD48, MRPS18B, SPATA32, PPP1R10, SDR42E2, CHI3L1, SMIM23, XKR8, ALKBH6,
PARVA, SPACDR, VPS4A, CLEC1B, SIRT4, VCAM1, ANO8, CYB561, ACKR5, RASIP1, TMEM219, TUBA4A, COX7B2, GOLT1A, IL17RE, FGF13, TRIM46, NOSTRIN, SERPINB1, ESD, APOOL, TMEM260, MADCAM1, APOM, NFATC2,
EMP1, OIT3, STMN4, LRRC9, ZNF407, UFM1, CCDC175, POU6F2, MPPED2, SFTA2, IP6K2, SLFNL1, SNX17, EGFL6, EIF2B4, SRGAP2, KMT5A, SST, MAX, SYT14, ODR4, SENP1, ZNF45, SAMSN1, S100Z,
CNBD1, CCDC142, LAMA2, RBM5, SIRT6, PTX3, EOLA2, MSRB3, TMF1, ESS2, ACD, CLASP1, KRT33A, HNMT, GLYATL3, SLC7A8, OTOR, CPXM2, PRSS51, ATG4A, GORAB, SMIM32, TELO2, FDFT1, PLEKHO2,
CNTFR, COMMD9, VGLL2, RNASEH2B, FAM174B, TEN1, AKT2, AHNAK, SLC4A10, KRTAP29-1, RETNLB, RAD21L1, TMEM132B, LZTS3, AK8, TXNRD1, HNRNPC, PNRC1, SAMD8, PMVK, DOP1B, LDLRAD2, SLC13A3, PIK3C2B, PRKAR1A,
CRISPLD1, FREM3, TRIM69, RLF, TPCN1, LRTM2, FA2H, ARHGAP1, DRC10, CPLANE2, MTCH2, RIMS3, TBCEL, ASB11, CBX5, C5AR1, DHX34, ECHDC3, EHHADH, CNOT7, MTIF2, SLC4A1AP, ANGPTL7, ECHDC2, PLIN2,
PLIN1, ALDOB, POU2AF2, OR5B2, ACBD6, NEUROG3, MVK, UQCC1, RFPL4AL1, HMX3, TULP1, CES4A, IFT88, PSTK, THAP3, HSPH1, EN2, KCNE4, ACTR1B, ZBED3, FBXO17, AMPH, C5, FCMR, PWWP3B,
KMT5B, LOC112694756, VTI1A, INCENP, CENPI, ZDHHC6, MIIP, SFT2D1, PTF1A, S100A4, AACS, NIM1K, FUCA2, STK36, NIP7, SLMAP, PARK7, RNF25, GLP1R, TMEM267, PFKP, ACVR2B, VSTM2B, QRFPR, RPS14,
HEBP2, VDAC1, GABRR1, PCP2, RHBG, DOT1L, PLCB2, DYNLT2B, KLHDC8A, ZNF382, ERP27, RPL37, ID2, RIPK3, AHR, SNX11, GAN, NRDE2, RASSF3, RNF5, ATP5PO, CLEC4F, ANKLE2, CEP162, OR1R1,
FAM90A19, MILR1, SMIM19, SLC20A2, MRM1, EEF2, PRSS58, LPAR5, CACFD1, SCYL2, PGCKA1, MAGOHB, SLC20A1, ARMC12, PHF24, RBM19, ZC3H12D, RAB22A, NDOR1, RNF213, MICAL3, TGIF2, MUC16, ALOX5AP, IFT52,
SMUG1, KHNYN, KLHL18, AFAP1L2, KIF9, LUC7L3, DISP2, MYO6, TSR2, AQP8, ARSK, AP1M2, GSX2, CUL5, SKIC3, OR7G3, NUCB1, WDR35, POLR2J3, CFH, GPKOW, GALNTL5, SGPP2, INSL6, ERICH6B,
TP53INP1, DCAF8, CLEC2L, PARM1, GPR15LG, HOPX, DENND2A, GPATCH2L, DUOXA1, XCR1, POFUT2, ADGRB1, GCSAM, FASTK, TMC6, TMC8, MS4A15, TNIP2, PHGDH, HSPE1, MCTP2, TSKS, DNAJA3, VASN, DGLUCY,
COX20, EMILIN2, SPACA9, CHD6, AGXT, USP39, NR1I2, KRTAP11-1, GALNT14, RXFP4, CYP26B1, KCNK1, CYTL1, GAA, GORASP1, TTC21A, CREM, GRAMD1A, LTF, TGFB3, ASPG, NCAN, CEP89, PSMD9, TCF7,
TSPAN2

Gene set: Atf3
activating transcription factor 3. This gene encodes a member of the mammalian activation transcription factor/cAMP responsive element-binding (CREB) protein family of transcription factors. This gene is induced by a variety of signals, including many of those encountered by cancer cells, and is involved in the complex process of cellular stress response. Multiple transcript variants encoding different isoforms have been found for this gene. It is possible that alternative splicing of this gene may be physiologically important in the regulation of target genes. [provided by RefSeq, Apr 2011] (NCBI Entrez Gene Database, 467)
Link: https://ncbi.nlm.nih.gov/gene/11910
